Cathepsin Inhibitor 1
Homo sapiens, Probes & Drugs

Targets (5):
- CTSL (cathepsin L): biochemical pActivity 7.09
- CTSK (cathepsin K): biochemical pActivity 5.5
- CTSS (cathepsin S): biochemical pActivity 6.07
- CTSB (cathepsin B): biochemical pActivity 5.2
- CTSV (cathepsin V): biochemical pActivity 6.7
